Organism: Mus musculus
Source: SMPDB, Enrichment Map gene sets
Note: members projected from human orthologs

Genes (11):
Agl, Amy2a5, Gck, Gpi1, Gusb, Hk2, Pgm2l1, Pygl, Ugdh, Ugp2, Ugt2b1

Pathway: Glycogenosis, Type VI. Hers Disease
Identifier: SMP0120838
